microRNA set: GO0035265 organ growth
Species: Mus musculus
Database: miEAA, miRWalk GO mature

microRNAs (22):
- mmu-miR-497a-5p
- mmu-miR-124-3p
- mmu-miR-340-5p
- mmu-miR-17-5p
- mmu-miR-34c-5p
- mmu-miR-181a-1-3p
- mmu-miR-18a-5p
- mmu-miR-15a-5p
- mmu-miR-30e-5p
- mmu-miR-16-5p
- mmu-miR-34a-5p
- mmu-miR-449a-5p
- mmu-miR-149-5p
- mmu-miR-541-5p
- mmu-miR-503-5p
- mmu-miR-210-3p
- mmu-miR-31-5p
- mmu-miR-455-3p
- mmu-miR-758-3p
- mmu-miR-425-5p
- mmu-miR-181a-5p
- mmu-miR-195a-5p
